spindle assembly checkpoint (GO:0071173)
Caenorhabditis elegans, WormEnrichr library GO Biological Process AutoRIF Predicted zscore

Set type: genes predicted for the term from their co-expression with genes already linked to it

Genes (200):
act-2, ani-1, apc-1, ari-1.3, ari-1.4, aspm-1, B0001.8, B0205.1, B0205.9, bath-2, bath-42, brf-1, bub-3, C08F8.3, C28A5.1, C49F5.6, C50B6.3, capg-2, ccep-97, cdc-25.1, cdc-5L, cdk-1, cfp-1, citk-2, cku-70,
cpb-3, ctf-4, cyk-4, czw-1, D2030.8, ddx-17, dnj-11, dnj-5, dnsn-1, dpf-3, drp-1, drsh-1, dsb-2, dscc-1, dsh-2, duo-3, dut-1, efl-1, ergo-1, eri-1, eri-5, F09G2.8, F10E9.3, F14D7.2, F14H3.3,
F14H3.5, F23D12.2, F26A1.1, F40F8.11, F41G3.6, F46B6.5, F52B5.2, F56D2.2, F56F11.4, fbxa-206, fbxl-2, fem-3, fzy-1, gad-1, gip-2, gld-3, glh-3, glp-1, gon-4, hal-2, har-2, hcf-1, hcp-1, hcp-4, hcp-6,
him-1, him-17, hira-1, hrpf-2, hrpk-2, hsr-9, icp-1, ifet-1, imb-2, ints-7, isw-1, K02F6.7, klc-1, kle-2, knl-1, lag-1, lex-1, lin-35, lin-53, lin-54, lin-65, lrr-1, mbtr-1, mcm-10, mcm-3,
mcm-4, mcm-5, mcm-6, mcm-7, meg-2, meg-3, meg-4, mei-1, mes-4, mip-2, mre-11, msh-2, mtr-4, mus-101, nasp-2, ndc-80, nefr-1, nop-1, npp-10, npp-15, npp-19, npp-2, npp-21, npp-23, npp-5,
npp-8, orc-1, orc-4, orc-5, parp-2, pash-1, patr-1, pcn-1, pig-1, plk-1, pold-1, pole-1, pri-1, prmt-9, R05G9.3, R09A8.2, R144.10, rad-51, rba-1, rcor-1, rfc-3, rif-1.1, rnh-2, rnr-1, rpa-1,
rpa-2, rpb-3, scc-1, sel-10, set-21, set-22, set-24, sin-3, skp-1, slc-17.2, slx-1, smc-5, sna-2, snpc-4, spd-2, spd-5, spt-16, sun-1, swsn-2.2, T05F1.2, T16G12.6, T23B3.1, T24D1.2, tba-1, tbg-1,
tbp-1, tdp-1, tftc-3, tim-1, trcs-2, ubq-1, ubr-5, ulp-2, usip-1, usp-14, usp-46, vrk-1, W03C9.2, W04D2.4, wago-1, wapl-1, wdr-5.1, wee-1.3, Y105E8A.21, Y106G6H.6, Y14H12B.2, Y24F12A.1, ythc-2, zen-4, zyg-12
